Organism: Homo sapiens
Source: Probes & Drugs

Targets (4):
- FTL (ferritin light chain): biochemical pActivity 4.8
- IMPA1 (inositol monophosphatase 1): biochemical pActivity 5.0
- MAPT (microtubule associated protein tau): biochemical pActivity 4.4
- TP53 (tumor protein p53): biochemical pActivity 4.8

Compound: PD233525
